aerobic electron transport chain
Caenorhabditis elegans, Gene Ontology annotations

A process in which a series of electron carriers operate together to transfer electrons from donors such as NADH and FADH2 to oxygen to generate a transmembrane electrochemical gradient.

Identifier: GO:0019646
Parent terms: is a aerobic respiration; is a respiratory electron transport chain; part of oxidative phosphorylation
Child terms with annotated genes: mitochondrial electron transport, NADH to ubiquinone (31); mitochondrial electron transport, succinate to ubiquinone (5); mitochondrial electron transport, ubiquinol to cytochrome c (11); mitochondrial electron transport, cytochrome c to oxygen (10)
Aspect: biological process
Evidence codes: IEA electronic annotation

Genes annotated directly (1):
- ctc-3: involved in, IEA

Further genes annotated to more specific terms (54):
- C14B9.10 (Complex III subunit 9)
- C16A3.5 (NADH dehydrogenase)
- cox-4 (Cytochrome c oxidase subunit 4)
- cox-5A (Cytochrome c oxidase subunit 5A, mitochondrial)
- cox-5B (COX5B-domain-containing protein)
- cox-6A (Cytochrome c oxidase subunit 6A, mitochondrial)
- cox-7C (Cytochrome c oxidase polypeptide VIIc)
- ctc-1
- ctc-2
- cyc-1 (Cytochrome c domain-containing protein)
- cyc-2.1 (Cytochrome c 2.1)
- cyc-2.2 (putative cytochrome c 2.2)
- CYTB (cytochrome b)
- F45H10.2 (Cytochrome b-c1 complex subunit 8)
- gas-1 (putative NADH dehydrogenase)
- isp-1 (Cytochrome b-c1 complex subunit Rieske, mitochondrial)
- lpd-5 (NADH dehydrogenase)
- mev-1 (Succinate dehydrogenase cytochrome b560 subunit, mitochondrial)
- ND1 (NADH dehydrogenase subunit 1)
- ND2 (NADH dehydrogenase subunit 2)
- ND3 (NADH dehydrogenase subunit 3)
- ND4 (NADH dehydrogenase subunit 4)
- ND5 (NADH dehydrogenase subunit 5)
- ND6 (NADH dehydrogenase subunit 6)
- ndfl-4
- ndua-1 (NADH dehydrogenase)
- ndua-13 (NADH dehydrogenase)
- ndua-2 (NADH dehydrogenase)
- ndua-5 (putative NADH dehydrogenase)
- ndua-7 (NADH dehydrogenase)
- ndua-8 (NADH dehydrogenase)
- ndub-2 (putative NADH dehydrogenase)
- ndub-3 (NADH dehydrogenase)
- ndub-6 (NADH dehydrogenase)
- nduc-2 (NADH dehydrogenase)
- nduf-2.2 (Complex I-49kD)
- nduf-5 (NADH dehydrogenase)
- nduf-6 (putative NADH dehydrogenase)
- nduf-7 (putative NADH dehydrogenase)
- ndus-8 (putative NADH dehydrogenase)
- nduv-2 (putative NADH dehydrogenase)
- nuo-1 (NADH dehydrogenase)
- nuo-2 (NADH dehydrogenase)
- nuo-3 (NADH dehydrogenase)
- nuo-4 (Deoxynucleoside kinase domain-containing protein;NADH dehydrogenase)
- nuo-5 (NADH-ubiquinone oxidoreductase 75 kDa subunit, mitochondrial)
- R07E4.3 (Cytochrome b-c1 complex subunit 8)
- sdha-1 (Succinate dehydrogenase)
- sdha-2 (Succinate dehydrogenase)
- sdhd-1 (Putative succinate dehydrogenase)
- T02H6.11 (Cytochrome b-c1 complex subunit 7)
- T27E9.2 (Cytochrome b-c1 complex subunit 6)
- ucr-11 (Cytochrome b-c1 complex subunit 10)
- Y57A10A.29 (Succinate dehydrogenase assembly factor 2, mitochondrial)
